# TSPAN14

Organism: Homo sapiens
Source: miEAA, miRTarBase mature

microRNAs (77):
hsa-miR-4722-5p, hsa-miR-526b-5p, hsa-miR-1307-3p, hsa-miR-6832-5p, hsa-miR-6741-3p, hsa-miR-6742-3p, hsa-miR-23b-5p, hsa-miR-23a-5p, hsa-miR-769-3p, hsa-miR-6893-5p, hsa-miR-1264, hsa-miR-3925-5p, hsa-miR-1343-3p, hsa-miR-4729, hsa-miR-143-5p, hsa-miR-4638-5p, hsa-miR-3941, hsa-miR-2276-3p, hsa-miR-5186, hsa-miR-1238-5p, hsa-miR-6852-5p, hsa-miR-34a-5p, hsa-miR-603, hsa-miR-96-5p, hsa-miR-3689d,
hsa-miR-411-5p, hsa-miR-218-5p, hsa-miR-512-3p, hsa-miR-1225-3p, hsa-miR-1281, hsa-miR-6808-5p, hsa-miR-6791-3p, hsa-miR-3650, hsa-miR-25-5p, hsa-miR-3187-3p, hsa-miR-6807-5p, hsa-miR-362-3p, hsa-miR-6499-3p, hsa-miR-329-3p, hsa-miR-548s, hsa-miR-197-3p, hsa-miR-5698, hsa-miR-190a-3p, hsa-miR-155-5p, hsa-miR-4524a-3p, hsa-miR-6829-3p, hsa-miR-4524b-3p, hsa-miR-1909-5p, hsa-miR-939-3p, hsa-miR-660-3p,
hsa-miR-6834-3p, hsa-miR-6890-3p, hsa-miR-129-5p, hsa-miR-4537, hsa-miR-1228-3p, hsa-miR-8485, hsa-miR-6783-3p, hsa-miR-1277-5p, hsa-miR-24-3p, hsa-miR-1233-3p, hsa-miR-588, hsa-miR-1304-3p, hsa-miR-377-3p, hsa-miR-940, hsa-miR-3976, hsa-miR-4695-3p, hsa-miR-4658, hsa-miR-1827, hsa-miR-3123, hsa-miR-6790-5p, hsa-miR-6823-5p, hsa-miR-5011-5p, hsa-miR-4758-5p, hsa-miR-8055, hsa-miR-4485-5p,
hsa-miR-4284, hsa-miR-6083
